phosphate ion transmembrane transport
Dictyostelium discoideum, Gene Ontology annotations

The process in which a phosphate is transported across a membrane.

Identifier: GO:0035435
Synonyms: phosphate ion membrane transport
Parent terms: is a phosphate ion transport; is a transmembrane transport
Child terms with annotated genes: phosphate ion export across plasma membrane (4); mitochondrial phosphate ion transmembrane transport (2)
Aspect: biological process
Evidence codes: IBA biological aspect of ancestor

Genes annotated directly (3):
- mcfN (mitochondrial substrate carrier family protein): involved in, IBA
- DDB_G0295753 (mitochondrial substrate carrier family protein): involved in, IBA
- ucpC (mitochondrial 2-oxoglutarate/malate carrier protein): involved in, IBA

Further genes annotated to more specific terms (4):
- DDB_G0290647 (EXS domain-containing protein)
- DDB_G0289423 (EXS domain-containing protein)
- DDB_G0274481 (EXS domain-containing protein)
- xpr1 (EXS domain-containing protein)
